Organism: Rattus norvegicus
Source: Gene Ontology annotations
Aspect: biological process
Evidence codes: ISO sequence orthology

Genes annotated directly (1):
- Xirp1 (xin actin-binding repeat containing 1): involved in, ISO

Genes annotated directly: acts upstream of or within, ISO (4):
- Wnt10b (Wnt family member 10B)
- Dicer1 (dicer 1 ribonuclease III)
- Mir489 (microRNA 489)
- Mapk14 (mitogen activated protein kinase 14)

GO term: myoblast differentiation involved in skeletal muscle regeneration
The process in which a relatively unspecialized satellite cell acquires specialized features of a myoblast. This occurs as part of skeletal muscle regeneration. A myoblast is a mononucleate cell type that, by fusion with other myoblasts, gives rise to the myotubes that eventually develop into skeletal muscle fibers.
Identifier: GO:0014835
Parent terms: is a myoblast differentiation; part of skeletal muscle tissue regeneration
